Organism: Schizosaccharomyces pombe
Source: PomBase single-locus phenotype annotations

Genes whose perturbation gives this phenotype (8):
- kap104 (karyopherin/importin beta family nuclear import signal receptor Kap104): kap104delta (deletion, cell growth assay) PMID:15116432
- kap123 (karyopherin/importin beta family nuclear import signal receptor Kap123): kap123delta (deletion, cell growth assay) PMID:15116432
- mph1 (dual-specificity protein kinase Mph1): mph1delta (deletion, cell growth assay) PMID:9601094
- par1 (serine/threonine protein phosphatase PP2A regulatory subunit B-56 Par1): par1-35 (unknown, Not assayed or wild type, cell growth assay) PMID:11707284
- rpb1 (DNA-directed RNA polymerase II subunit Rpb1): rpb1-CTD-T4A (amino_acid_mutation, Not assayed or wild type, cell growth assay) PMID:33711009; rpb1-CTD-Y1F (amino_acid_mutation, Not assayed or wild type, cell growth assay) PMID:33711009; rpb1-CTD-S7A (amino_acid_mutation, Not assayed or wild type, cell growth assay) PMID:33711009; 1 more
- sal3 (karyopherin/importin beta family nuclear import signal receptor Sal3): sal3delta (deletion, cell growth assay) PMID:15116432
- spo14 (GDP/GTP exchange factor Spo14): spo14-6 (amino_acid_mutation, Not assayed or wild type, cell growth assay) PMID:12631727; spo14-7 (amino_acid_mutation, Not assayed or wild type, cell growth assay) PMID:12631727
- ssu72 (RNA polymerase II CTD phosphatase Ssu72): ssu72-C13S (amino_acid_mutation, Not assayed or wild type, cell growth assay) PMID:33711009

Phenotype: loss of viability at low temperature
A cell population phenotype in which a smaller than normal proportion of cells in the population remains viable when cells are grown at a temperature lower than standard.
Identifier: FYPO:0003903
Synonyms: decreased viability at low temperature; loss of cell population viability at low temperature; reduced viability at low temperature
Parent terms: is a abnormal phenotype; is a cell population viability
